# ANISOCOUMARIN H

Organism: Homo sapiens
Source: DSigDB
Evidence: PubChem bioassay activity

Targets (5):
- IDH1 (isocitrate dehydrogenase (NADP(+)) 1): Potency 23.1093 uM
- NCOA3 (nuclear receptor coactivator 3)
- NFE2L2 (NFE2 like bZIP transcription factor 2): Potency 10.3225 uM
- NR5A2 (nuclear receptor subfamily 5 group A member 2)
- TDP1 (tyrosyl-DNA phosphodiesterase 1): Potency 7.3078 uM; Potency 9.2 uM
